Set: celiac disease; diabetes mellitus, insulin-dependent; diabetes mellitus, type 1
Species: Homo sapiens
Database: Harmonizome dataset GAD Gene-Disease Associations
Description: disease cluster belonging to disease group immune (Genetic Association Database)
Set type: disease
Association: gene-disease associations curated from genetic association studies
Measurement: genetic association by data aggregation from genome-wide association and other genetic association studies

Genes (7):
CCR5 HLA-A MICA HLA-DQA1 HLA-DQB1 HLA-B TNF
